microRNA set: regulation of transcription involved in G2/M transition of mitotic cell cycle (GO:0000117)
Species: Homo sapiens
Database: miEAA, GO Annotations indirect mature

microRNAs (142):
hsa-let-7a-5p, hsa-let-7b-5p, hsa-let-7c-5p, hsa-let-7d-5p, hsa-let-7e-5p, hsa-let-7f-2-3p, hsa-let-7f-5p, hsa-let-7g-5p, hsa-let-7i-5p, hsa-miR-1185-1-3p, hsa-miR-1185-2-3p, hsa-miR-125b-5p, hsa-miR-1260a, hsa-miR-1260b, hsa-miR-142-3p, hsa-miR-155-5p, hsa-miR-185-5p, hsa-miR-188-3p, hsa-miR-190a-3p, hsa-miR-196a-5p, hsa-miR-196b-5p, hsa-miR-202-3p, hsa-miR-20a-5p, hsa-miR-2115-3p, hsa-miR-302a-3p,
hsa-miR-302b-3p, hsa-miR-302c-3p, hsa-miR-302d-3p, hsa-miR-302e, hsa-miR-31-3p, hsa-miR-3143, hsa-miR-3156-3p, hsa-miR-329-3p, hsa-miR-3606-3p, hsa-miR-361-5p, hsa-miR-362-3p, hsa-miR-3622a-3p, hsa-miR-3622b-3p, hsa-miR-3668, hsa-miR-3680-3p, hsa-miR-372-3p, hsa-miR-373-3p, hsa-miR-376a-2-5p, hsa-miR-3924, hsa-miR-3926, hsa-miR-3935, hsa-miR-3941, hsa-miR-4251, hsa-miR-4280, hsa-miR-4287,
hsa-miR-4301, hsa-miR-4306, hsa-miR-4324, hsa-miR-4451, hsa-miR-4458, hsa-miR-4469, hsa-miR-4500, hsa-miR-450b-5p, hsa-miR-455-3p, hsa-miR-4643, hsa-miR-4644, hsa-miR-466, hsa-miR-4666a-5p, hsa-miR-4685-3p, hsa-miR-4703-3p, hsa-miR-4713-5p, hsa-miR-4719, hsa-miR-4789-3p, hsa-miR-4794, hsa-miR-4802-5p, hsa-miR-496, hsa-miR-497-3p, hsa-miR-5011-5p, hsa-miR-507, hsa-miR-511-3p,
hsa-miR-513a-3p, hsa-miR-513c-3p, hsa-miR-5187-5p, hsa-miR-5192, hsa-miR-520a-3p, hsa-miR-520b-3p, hsa-miR-520c-3p, hsa-miR-520d-3p, hsa-miR-520e-3p, hsa-miR-520f-3p, hsa-miR-539-5p, hsa-miR-543, hsa-miR-548a-5p, hsa-miR-548ab, hsa-miR-548ad-5p, hsa-miR-548ae-5p, hsa-miR-548ak, hsa-miR-548am-5p, hsa-miR-548ap-5p, hsa-miR-548aq-5p, hsa-miR-548ar-5p, hsa-miR-548as-5p, hsa-miR-548au-5p, hsa-miR-548av-5p, hsa-miR-548ay-5p,
hsa-miR-548b-5p, hsa-miR-548bb-5p, hsa-miR-548c-5p, hsa-miR-548d-5p, hsa-miR-548h-5p, hsa-miR-548i, hsa-miR-548j-5p, hsa-miR-548k, hsa-miR-548l, hsa-miR-548o-5p, hsa-miR-548s, hsa-miR-548w, hsa-miR-548y, hsa-miR-557, hsa-miR-5580-5p, hsa-miR-559, hsa-miR-580-3p, hsa-miR-590-3p, hsa-miR-603, hsa-miR-629-3p, hsa-miR-643, hsa-miR-6504-3p, hsa-miR-6514-5p, hsa-miR-6516-3p, hsa-miR-6516-5p,
hsa-miR-664a-5p, hsa-miR-6728-5p, hsa-miR-6758-5p, hsa-miR-6765-3p, hsa-miR-6832-5p, hsa-miR-6856-5p, hsa-miR-6867-3p, hsa-miR-6871-5p, hsa-miR-7113-3p, hsa-miR-769-5p, hsa-miR-8054, hsa-miR-8074, hsa-miR-8076, hsa-miR-8485, hsa-miR-944, hsa-miR-96-3p, hsa-miR-98-5p
